Organism: Schizosaccharomyces pombe
Source: PomBase single-locus phenotype annotations

Genes whose perturbation gives this phenotype (2):
- clp1 (Cdc14 family protein phosphatase Clp1): clp1+ (wild_type, Overexpression, microscopy) PMID:11448769
- ubc11 (ubiquitin-conjugating enzyme E2-C Ubc11): ubc11+ (wild_type, Knockdown, microscopy) PMID:9154838

Phenotype: inviable elongated cell with mitotic G2/M transition delay and cell cycle arrest in M phase
A cell phenotype in which a cell is elongated and inviable, and prior to death the cell undergoes a mitotic G2/M transition that begins later than normal, followed by cell cycle arrest in M phase.
Identifier: FYPO:0003875
Synonyms: elongated inviable cell with mitotic G2/M transition delay and cell cycle arrest in M phase; elongated inviable cell with mitotic G2/M transition delay and cell cycle arrest in M phase during vegetative growth; elongated inviable cell with mitotic G2/M transition delay and M phase arrest; inviable elongated cell with G2/M transition delay and cell cycle arrest in M phase during mitotic cell cycle; inviable elongated cell with mitotic G2/M transition delay and M phase arrest; lethal; elongated cell with mitotic G2/M transition delay and cell cycle arrest in M phase
Parent terms: is a mitotic G2/M phase transition delay; is a abnormal cell cycle arrest in mitotic M phase; is a inviable elongated vegetative cell
